Factor: sdc-2 (Sex determination and dosage compensation protein sdc-2)
Species: Caenorhabditis elegans
Database: ChIP-Atlas target genes
Method: ChIP-seq peaks within 1 kb of the transcription start site, averaged over public experiments; at most 1,000 genes are listed

Genes ranked by mean peak score (1000):
fbxb-58, C55C3.8, ins-39, T27A8.7, frm-5.2, C26H9A.3, F55G7.1, Y62H9A.9, Y62E10A.3, Y80D4G.2, Y57G11C.8, F39E9.14, T24D8.6, rpl-3, trf-2, srh-246, clec-9, Y51B9A.5, Y8A9A.2, F54B11.9, F54B11.8, jmjd-3.3, C53C11.4, R11.4, sdc-2,
ZK1053.2, rpl-15, K11H12.8, K11H12.1, C11G6.2, K08D8.6, K08D8.1, T04G9.6, rps-28, Y41D4B.4, sre-47, rpl-35, fbxa-75, F52D2.7, Y62H9A.7, rpl-18A, cyc-2.1, Y17G9B.5, Y57G11C.1130, iff-2, F54C9.14, nhr-255, clec-223, T04C10.3, tasp-1,
rnf-113, K01G5.10, ska-3, rps-12, rps-3A, ifet-1, ugt-24, C49A9.6, clc-23, K07E3.2, Y41E3.13, serp-1.1, pck-2, Y1A5A.1, C36E8.6, C04A11.5, spcs-3, K12H4.5, K12H4.3, rpl-12, lin-54, hsp-60, Y22D7AL.10, Y71A12B.12, rps-24,
T07A9.14, K12H4.6, rgs-8.2, rps-19, hsr-9, Y23H5B.3, asp-19, Y61B8B.3, set-21, rpl-7A, cdc-48.1, unc-82, T13G4.4, egl-17, rgs-8.1, C06A1.6, puf-9, atat-2, Y47H10A.4, ftt-2, rps-20, ekl-4, klp-6, rps-10, tmem-39,
hsp-1, ndab-2, B0284.3, F56C3.1, trap-3, sec-61.B, clec-196, his-68, his-67, alg-5, vig-1, T13C5.6, C14F11.7, C09G1.2, M02F4.2, fau-1, rpl-39, C26F1.3, rps-15A, polh-1, eef-1G, ctf-4, sym-3, elk-2, rfc-4,
eef-1A.1, col-181, dpy-23, fbxa-221, irld-1, rpl-37A, bop-1, rpl-5, rpl-11.2, col-38, F55G7.5, rpl-13A, lias-1, K08E7.8, srt-28, C24B9.3, str-52, srbc-20, wip-1, larp-1, rps-15, F36A2.9, F53A3.7, Y105E8A.14, sec-15,
F13C5.2, C28G1.2, F20B6.9, rpl-7, rab-11.1, trap-2, ile-2, rps-16, mut-15, fib-1, rpl-35A, farl-11, egas-1, his-65, his-57, his-47, tba-1, cox-5B, tag-115, rpl-28, mrpl-49, T24B8.3, zfyv-19, sdz-19, F44E5.4,
bet-2, rps-21, his-66, his-58, cyp-31A2, vps-39, epn-1, his-6, his-5, crt-1, Y81B9A.2, sedl-1, rpl-38, F09C8.2, Y105C5A.10, sec-61.A, rps-18, F55C5.17, ceh-39, T26C11.9, vps-32.1, icd-1, C56C10.7, sms-2, arr-1,
fbxa-190, F56C3.7, W02D3.4, W02D3.13, oac-12, Y39E4B.6, rpl-36A, nuo-1, nbs-1, C09H10.4, hsp-3, C15H9.5, tct-1, rib-1, F25H2.12, sor-3, F21H12.3, rpl-14, npp-18, twf-2, rpl-22, ify-1, nhr-48, his-48, glit-1,
dnj-14, unc-85, rpl-10a, Y71F9AL.9, C17H11.4, ZC262.7, rpl-41.2, rpl-41.1, gnrr-1, srx-125, F13C5.1, lmp-1, ZC13.1, kin-29, age-1, tmem-107, rps-26, his-64, his-63, fmo-2, sqd-1, cox-5A, cox-6B, nduc-2, Y71H2AM.20,
unc-58, swp-1, rpl-23, eef-1A.2, mec-6, F44E7.4, eel-1, his-50, his-49, his-28, his-27, K06C4.1, F54D5.5, F07B7.8, pab-2, mau-2, lgc-26, atx-2, ecps-1, rpl-30, pab-1, adm-2, set-16, drr-2, syd-2,
Y54B9A.1, pqn-87, his-18, his-17, frpr-13, thoc-7, rpl-29, B0513.4, snt-2, rps-29, rps-27, epg-7, cebp-1, picd-1, rpl-6, rps-3, sna-3, ubq-2, rps-17, frg-1, ears-2, ZK1010.2, uncp-18, mog-4, prx-1,
mgrn-1, mrps-28, mrck-1, F46H5.2, srz-32, spc-1, nhr-141, K05F1.6, C02F12.8, rpl-17, aps-3, Y48G8AL.7, nhr-1, klp-13, W01D2.3, rpsa-1, rbg-3, B0393.8, tag-340, nhl-2, myrf-2, sucl-1, eef-2, clsp-1, mans-3,
W05H9.4, F14F7.5, cnnm-2, R04E5.9, ran-1, dkc-1, hil-7, kola-3, atf-6, set-20, nurf-1, snf-7, tos-1, Y43F4A.4, his-62, his-61, rpl-9, lpd-7, npp-8, nrde-2, atad-3, T02E1.2, ZC506.1, cbp-1, snt-5,
nra-3, zfp-3, apa-2, rpl-31, sac-2, rpl-8, calf-1, snx-17, etfr-1, set-25, daf-19, coel-1, F09E5.8, nlp-4, F59C6.18, ZK1248.17, H41C03.3, W03C9.2, W03C9.1, ints-8, cye-1, C14A11.9, F54E7.9, usp-3, rps-6,
rps-13, nfx-1, vang-1, cfim-2, pqn-51, Y54G11A.2, K11D12.14, C04A2.15, mdt-1.2, Y48G10A.2, his-24, pgp-14, hmp-1, eor-2, C04B4.6, plrg-1, mdt-26, ift-43, fut-3, madd-3, his-4, his-3, dnj-11, F38A5.2, srv-21,
unc-112, zip-4, nol-58, nfya-1, lsd-1, K08F11.1, egg-5, srsx-6, pfn-2, mpk-2, his-39, F31B12.3, F10D7.5, F17E5.2, his-56, his-55, his-46, his-45, C18B12.4, eat-6, rps-23, dpm-3, rpl-19, F36A2.7, hrpa-1,
rpl-37.1, F42A6.6, unc-84, ets-5, snx-1, fzr-1, rps-27A, C01C4.3, swsn-7, cct-8, Y55F3AR.2, pkhm-2, scpl-3, rplp-1, phb-1, rpl-27A, col-185, hil-2, gfi-3, M163.8, M163.11, sre-23, pdi-2, icd-2, vha-13,
cept-2, F55A11.6, ucr-2.1, nmat-1, meg-4, C05D9.7, spcs-2, mrg-1, vha-12, W09C5.12, F53B3.5, rgs-6, pdi-6, drap-1, gob-1, frm-7, B0035.21, F28H6.7, rab-7, mex-1, W03C9.5, grk-1, rps-4, egl-30, Y43B11AR.3,
C53H9.4, his-54, his-53, his-52, his-51, his-22, his-21, his-20, his-19, pcrg-1, E04F6.6, miz-1, arrd-24, lgl-1, col-85, his-32, his-31, bra-1, T07F12.2, nhr-32, selt-1.1, C29F7.3, his-72, Y18D10A.4, C25A11.2,
ftn-1, wshc-2, wdr-83, his-44, his-43, his-16, his-15, his-12, his-11, ife-2, D1046.2, tag-294, mboa-7, git-1, eat-16, ife-4, Y62H9A.16, Y62H9A.13, lelo-2, T26A8.4, pdtf-1, gcy-33, cpr-9, his-8, his-7,
xol-1, ucr-2.2, tre-1, dad-1, unc-115, lin-15B, let-526, cgh-1, C07H6.9, ser-2, sec-3, rsd-3, chmp-7, fbxl-2, inx-3, gsa-1, spat-3, his-2, his-1, cdk-14, C31E10.6, C31E10.5, math-46, pot-3, nas-10,
Y43F8B.2, fbxl-4, C27C12.4, C27C12.1, prmn-1, maa-1, clec-122, F08B12.11, C18D11.3, mdl-1, C16H3.3, mcrs-1, atp-1, F19C6.2, lys-10, hrpr-1, F42F12.14, F42F12.11, clp-7, asb-2, C06A6.2, tsp-9, pdhk-2, T27E9.2, cka-2,
F57G12.1, mekk-3, lbp-2, lbp-1, rps-9, lsm-1, rps-11, F53C11.5, set-4, mep-1, ppm-2, F13H8.2, C09E7.4, his-60, his-59, Y39B6A.43, F18H3.1, rab-14, nipi-3, erd-2.1, C03A3.2, Y87G2A.18, Y87G2A.1, his-37, Y105C5A.1272,
Y105C5A.1268, C50F4.6, tyr-5, sec-61.G, lin-59, fld-1, dnj-29, ndua-2, Y59A8B.24, F32D8.7, F32D8.13, sre-13, ceh-20, ndk-1, cert-1, snrp-40.1, F08G12.3, eelo-2, Y82E9BR.18, rpl-18, F54F2.6, C02B8.6, sdha-1, Y20F4.4, F02E11.7,
met-1, nssp-50, C43E11.12, arf-1, zip-2, smg-8, K04B12.2, gpb-1, csp-2, acs-13, spig-12, F28C10.3, C24H10.2, C15H9.4, C03F11.4, pfk-1.1, lin-66, czw-1, F20D12.12, wwp-1, twk-5, Y57G11C.5, T27A3.8, sax-1, tmem-24,
R11G1.2, Y25C1A.8, pph-5, gcy-35, dlg-1, T04D3.5, mrpl-15, cblc-1, cav-1, ZK546.2, ZK546.19, tag-30, stau-1, sec-22, let-92, ech-2, got-2.2, lit-1, F12D9.2, gly-12, chst-1, C52B9.4, C41C4.9, C33A11.2, his-40,
his-38, F33G12.3, spd-5, npp-6, sav-1, npp-14, hpo-29, cel-1, abl-1, mvk-1, mtm-5, Y34B4A.7, C04C11.25, nhr-41, try-3, best-9, F59C12.4, pde-6, ife-3, Y95B8A.6, Y53F4B.26, B0348.10, rga-8, hst-6, W07G1.1,
fbxb-3, dhhc-9, R13A5.7, nphp-1, eif-3.C, mlcd-1, ubc-6, aka-1, usp-4, dhhc-14, chd-7, din-1, vps-25, nfm-1, anmt-2, Y55F3BR.6, sto-4, R12A1.3, rpm-1, rpl-13, let-70, klc-1, ins-13, eif-2Bgamma, atg-7,
ntl-2.1, W09G10.9, rbm-39, nhr-47, dnj-19, atg-3, F22F1.3, ent-2, unc-73, pdl-1, F46H5.4, D2096.7, C18B2.4, hel-1, C26D10.4, C09E7.7, immt-1, mek-5, C37A2.8, unc-37, zipt-7.2, F44E5.17, sup-26, C16C8.10, slc-17.6,
atgp-2, sqt-3, ZK816.3, scrm-6, flcn-1, smvt-1, ttc-7, prp-19, emb-1, ddp-1, K10D2.5, wrt-3, sfxn-1.2, rps-7, lir-3, lpr-3, dnj-20, vha-8, ubql-1, pdi-3, gei-4, dpy-17, daf-31, K07H8.2, nucl-1,
C17H12.2, C04B4.1, dnj-5, supr-1, suca-1, jhdm-1, dnj-28, K07C5.3, K07C5.13, sup-37, uggt-1, fce-2, F48F5.8, pqn-15, dnj-7, F41F3.8, F41F3.3, sym-4, rsp-2, rsp-1, C03A3.1, hil-3, cox-6A, urm-1, sly-1,
sip-1, ZK470.2, flh-3, ugt-50, scd-1, F16B12.6, oga-1, gly-13, cey-1, B0416.7, act-4, Y71A12C.2, abcf-2, ttc-4, cdc-14, C17G10.13, C17G10.1, lin-46, cpt-2, Y39G8B.2, R186.8, R186.3, C08F8.9, maco-1, haf-9,
C29F7.2, T10B5.3, ZK622.4, C46F11.4, C37A5.7, hmgs-1, F25B4.4, avr-14, cyn-3, Y75B12B.11, F40B5.2, cmtr-1, rab-6.2, F55B11.5, unc-97, spe-15, F13E9.11, sre-1, rpl-34, ppm-1.H, imp-2, enpl-1, C36E6.2, B0495.9, cdk-7,
T22B2.3, cmk-1, pde-4, Y75B8A.33, mig-38, hyl-2, clec-47, F40F11.3, lam-1, dhs-8, twk-48, K09E3.7, Y43F8C.3, F13E6.1, T22C1.11, unc-60, rsp-6, lgg-1, eif-3.I, duo-3, abtm-1, T10B10.4, F53E2.2, C33H5.13, rack-1,
unc-76, dhs-25, R03H10.4, D1005.4, D1005.10, vps-51, lin-35, his-34, his-33, his-30, his-29, gpa-7, cyn-8, T28D9.11, T28D9.1, elpc-4, C26B2.7, M163.1, trpp-9, mbk-1, Y53F4B.7, snr-4, sld-2, pix-1, larp-5,
T26C11.2, F57A10.2, rpms-1, spin-4, rsp-3, ogdh-1, F58D5.5, unc-108, mob-3, cnx-1, cst-1, rpl-21, pqn-39, C16B8.3, C14B9.10, C14A11.2, nhr-23, unc-16, ZK1098.12, utx-1, T28B8.1, memb-1, F47G3.3, C14B9.3, clec-175,
rpa-2, lgg-2, ttll-4, rocf-1, pqn-71, cal-5, T08G5.3, rpl-4, B0041.8, vha-15, T24B8.7, nfki-1, mif-4, lsm-6, kel-3, ipla-6, dyn-1, ces-2, ZK909.6, K05C4.7, mtm-3, ZK1321.4, M02D8.3, F48F7.6, srd-43,
ccdc-47, Y53G8AM.2, ulp-4, chat-1, hsp-16.49, hsp-16.11, hsp-16.1, ttr-57, smo-1, sek-4, jkk-1, T22C1.6, F46B3.23, xbp-1, szy-20, cnk-1, F53A2.9, C18E9.5, rpoa-1, dip-2, rsu-1, pqn-20, rplp-2.1, etfm-1, sel-12,
cls-2, R107.5, sas-5, piit-1, anc-1, Y22D7AL.6, C06B8.7, taf-11.3, Y65A5A.1, Y52D5A.2, otub-2, unc-116, rbc-2, ndua-8, Y54F10AM.15, seld-1, ttyh-1, Y13C8A.1, rab-19, Y62E10A.23, Y62E10A.20, spe-48, mob-2, spgt-1, F35H12.1
